Organism: Homo sapiens
Source: miEAA, miRTarBase mature

microRNAs (6):
hsa-miR-106b-5p, hsa-miR-17-5p, hsa-miR-20a-5p, hsa-miR-20b-5p, hsa-miR-519d-3p, hsa-miR-93-5p

microRNA set: RFXANK
